# plasma membrane (part 3 of 4)

Organism: Rattus norvegicus
Source: Gene Ontology annotations
Aspect: cellular component
Further genes annotated only to more specific terms: 640
Evidence codes: EXP inferred from experiment; IBA biological aspect of ancestor; IC inferred by curator; IDA direct assay; IEA electronic annotation; IGI genetic interaction; IMP mutant phenotype; ISO sequence orthology; ISS sequence or structural similarity; NAS non-traceable author statement; TAS traceable author statement

The membrane surrounding a cell that separates the cell from its external environment. It consists of a phospholipid bilayer and associated proteins.

Genes annotated directly: located in, ISO, continued:
Tas2r138, Tbc1d10c, Tchp, Tesc, Tjap1, Tm4sf1, Tm4sf5, Tmco5a, Tmem119, Tmem127, Tmem132a, Tmem237, Tmem268, Tmem63a, Tmem65, Tmem72, Tmem74, Tmem87a, Tmprss12, Tmprss13, Tnfaip8l3, Tnfrsf10b, Tnfrsf22, Tnfrsf25, Tnfrsf4,
Tnfrsf9, Tnfsf15, Tnfsf9, Tns2, Tradd, Traf6, Traip, Tsg101, Txndc11, Ube2d2, Ube2m, Ugt1a1, Unc79, Unc80, Ush1g, Usp12l1, Usp14, Usp29, Usp6nl, Vav2, Vil1, Vma22, Vpreb1a, Vps36, Vps4a,
Vsir, Wnk2, Wwox, Wwtr1, Yod1, Ywhae, Zbtb33, Zdhhc19, Zdhhc21, Zfp185, Zfp691, Zg16b, Znrf2

Genes annotated directly: is active in, IBA | located in, IEA (1088):
AC107331.1, Adcy7, Adgra1, Adgrf3, Adra1d, Alpg, Alpp, Amer3, Ano3, Antxrl1, Arrb1, Atp1a4, Best2, Best4, Blk, Brs3, Ca15, Cd300c2l1, Cd300ldl1, Cd300le, Cd300lf, Cd300lg, Cdc42se1, Celsr3, Chrm1,
Chrm5, Chrne, Cldn22, Cldn24, Cldn25, Cldn34a, Cldn34b, Cldn34b4, Cldn34c4, Cldn34d, Cldn34e, Cnnm3, Cntn4, Cntn5, Cysltr2, Dchs2, Dll4, Efna2, Efna4, ENSRNOG00000063241, ENSRNOG00000064353, ENSRNOG00000066038, ENSRNOG00000066602, ENSRNOG00000066920, ENSRNOG00000067327,
ENSRNOG00000068544, ENSRNOG00000069029, ENSRNOG00000069156, ENSRNOG00000070772, Epha10, Epha6, Ephb6, Eps15l1, Eras, F2rl2, Fat2, Fat3, Fat4, Fer, Fes, Fnbp1l, Fyb2, Gabre, Gabrr3, Galr2, Galr3, Gem, Gnrhr, Gpr101, Gpr119,
Gpr12, Gpr141, Gpr149, Gpr150, Gpr151, Gpr152, Gpr17, Gpr173, Gpr52, Gpr6, Gpr87, Gsg1l, Hrasl1, Hrh2, Hrh3, Il17rd, Il17re, Il1r1, Il1r2, Il22ra1, Itfg1, Jph4, Kir3dl1, Kremen2, Lilrb2,
Lilrb3, LOC100909977, LOC100912028, LOC102554388, LOC102555599, LOC103690913, LOC103691839, LOC108348097, LOC108348195, LOC120093079, LOC120093684, LOC120094362, LOC120100835, LOC120101452, LOC120101643, LOC120102456, LOC134478917, LOC134481329, LOC134481331, LOC134484845, Lrig2, Lrrtm1, Lrrtm3, Lrrtm4, Lsamp,
Ltb4r, Ly6al1, Ly6h, Ly6i, Lypd5, Mc3r, Megf6, Mospd4, Mras, Mrc2, Mrgprb2, Mrgprg, Mrgprgl1, Mrgprx3, Ncr1, Nmur1, Npbwr1, Npy5r, Nradd, Ntm, Ntsr2, Olfr1177, Olfr1350, Olr1024, Olr1052,
Olr1088, Olr1092, Olr1102, Olr1177, Olr1191, Olr1198, Olr1271, Olr1469, Olr1471, Olr1493, Olr1500, Olr1520, Olr1571, Olr1869, Olr1877, Olr271-ps1, Olr36, Olr385, Olr440, Olr551, Olr621, Olr623, Olr673, Olr703, Olr726,
Olr908, Olr920, Olr936, Olr943, Olr947, Olr952, Opcml, Or10a2, Or10a3, Or10a4, Or10a48, Or10a49, Or10a5, Or10ab4, Or10ac1, Or10ag2, Or10ag54, Or10ag57, Or10ag58, Or10ag59, Or10ag59b, Or10ah1-ps1, Or10ak11, Or10ak13, Or10ak14b,
Or10ak7, Or10ak7b, Or10ak7e, Or10ak7f, Or10am5, Or10c1, Or10d1b, Or10d1g, Or10d3, Or10d4, Or10d4b, Or10d4c, Or10d5b, Or10d5j, Or10d5jl, Or10g1b, Or10g3, Or10g3c, Or10g6, Or10g9, Or10g9b, Or10h28, Or10p1l1, Or10p22, Or10q12,
Or10s1, Or10u3, Or10u3b, Or10v1, Or10w3, Or11m3, Or11n2, Or12d14, Or12d14b, Or12d14c, Or12e1, Or12e10, Or12e13b, Or12e14, Or12e8, Or12e9, Or12k7b, Or12k8, Or13a18, Or13a18b, Or13a26, Or13a27d, Or13c25, Or13c3b, Or13c3g,
Or13c7b, Or13f5, Or13j1, Or13l2, Or13n4, Or13n4b, Or13p10, Or13p3, Or13p5, Or13p8b, Or13p9, Or14a257, Or14a257b, Or14a257c, Or14a257d, Or14a260, Or14c39, Or14c39b, Or14c43, Or14j10b, Or14j15, Or14j3b, Or14j3d, Or14j3e, Or14j5e,
Or14j6, Or14n1, Or14p1, Or1aa2, Or1ad1, Or1ad5, Or1ad6, Or1ak2, Or1d2, Or1e16, Or1e16d, Or1e18, Or1e1d, Or1e1e, Or1e1fl1, Or1e20b, Or1e25, Or1e26b, Or1e27, Or1e27b, Or1e31, Or1e34, Or1e35, Or1e35b, Or1f19e,
Or1f19f, Or1f20e, Or1f21c, Or1f27, Or1f28, Or1f29l1, Or1f31, Or1f32, Or1f45, Or1j1, Or1j10, Or1j12, Or1j12b, Or1j13b, Or1j13c, Or1j14, Or1j20, Or1l4, Or1l8, Or1n2, Or1o1, Or1o11, Or1o11c, Or1o2, Or1o2b,
Or1o2e, Or1q1, Or1s2, Or1x2, Or1x2b, Or1x2c, Or1x2d, Or2a14, Or2a20, Or2a25, Or2a5, Or2a57, Or2a7, Or2aa1, Or2ag18, Or2ag2, Or2ag20, Or2ag2b, Or2ah1, Or2aj4, Or2aj4b, Or2ak4, Or2ak4e, Or2ak5, Or2ak5b,
Or2ak5d, Or2ak5e, Or2ak6c, Or2ak6e, Or2at1, Or2b11, Or2b2, Or2b4, Or2d2, Or2d36b, Or2d3c, Or2d4, Or2f1b, Or2f2, Or2g25, Or2g7, Or2h1, Or2h15, Or2h1b, Or2h2, Or2h2c, Or2j3, Or2k2, Or2n1g, Or2n1j,
Or2r3b, Or2t1, Or2t35, Or2t44b, Or2t45, Or2t47, Or2t47e, Or2t48d, Or2v1, Or2v2, Or2w1c, Or2w6, Or2y11, Or2y14, Or2y15, Or2y16, Or2y1c, Or2y1h, Or3a1, Or3a1e, Or3a1f, Or4a15b, Or4a2, Or4a47, Or4a66,
Or4a66b, Or4a70, Or4a71, Or4a73, Or4a77, Or4a77c, Or4a77d, Or4b1, Or4b13b, Or4b1c, Or4b1d, Or4c104, Or4c107, Or4c109, Or4c110, Or4c112, Or4c112b, Or4c114, Or4c115, Or4c116, Or4c117, Or4c120, Or4c121, Or4c122, Or4c123,
Or4c125, Or4c129, Or4c15b, Or4c3, Or4c31, Or4c31b, Or4c35, Or4c3e, Or4c58, Or4d10, Or4d10c, Or4d6, Or4f14, Or4f14f, Or4f15, Or4f4a, Or4f5, Or4f52, Or4f54, Or4f56, Or4f58, Or4f59, Or4f6, Or4f60, Or4f60b,
Or4f61d, Or4f62, Or4f7b, Or4g16, Or4g17, Or4k1, Or4k35, Or4k42b, Or4k48b, Or4k49, Or4k5, Or4k50, Or4k52, Or4k6, Or4l1, Or4n4, Or4p18b, Or4p19, Or4p20, Or4p22, Or4p22d, Or4p22e, Or4p4, Or4p8, Or4q3,
Or4s2, Or4x11, Or4x5, Or4x6, Or4z4, Or51a10, Or51a25, Or51a25b, Or51a25bl1, Or51a41, Or51a42, Or51a7, Or51a7b, Or51aa2, Or51ab3, Or51ac3, Or51af1, Or51ah3, Or51b17, Or51b4, Or51b4b, Or51b6, Or51b6b, Or51d1, Or51f1f,
Or51f2, Or51f23c, Or51f4, Or51g1, Or51g2, Or51h1, Or51h5, Or51i1, Or51i2, Or51k2, Or51k7, Or51l1, Or51l14, Or51p1, Or51q1, Or51q1d, Or51q1e, Or51r1, Or51s1, Or51t1, Or51v14, Or51v8, Or51v8b, Or52a20, Or52a20l1,
Or52ab2, Or52ab2b, Or52ab4, Or52ad1, Or52ae7, Or52ae8, Or52ae8b, Or52b1, Or52b2, Or52b4, Or52d1, Or52d13, Or52e15, Or52e15b, Or52e15c, Or52e18, Or52e19, Or52e2, Or52e3, Or52e4, Or52e5, Or52e51, Or52e7, Or52e8, Or52e8b,
Or52h1, Or52h2, Or52h7, Or52h9, Or52i2, Or52j3b, Or52k1, Or52k2, Or52l1, Or52l1b, Or52n20, Or52n2b, Or52n2e, Or52n3, Or52n4, Or52n4c, Or52n4d, Or52n4e, Or52p2, Or52r1, Or52r1c, Or52s1b, Or52s20, Or52z12, Or52z13,
Or52z14, Or55b10, Or55b4, Or56a5, Or56b2b, Or56b2k, Or56b6b, Or5a1, Or5a21, Or5ac15, Or5ac21, Or5ac22, Or5ac23b, Or5ac25, Or5ae1, Or5af1, Or5af1b, Or5af1c, Or5ak22, Or5ak24, Or5ak4, Or5al1, Or5al5b, Or5al7, Or5an1b,
Or5an9, Or5ap2, Or5aq1, Or5aq1b, Or5aq1d, Or5aq6, Or5aq7, Or5aq7b, Or5as1, Or5b100, Or5b104, Or5b104b, Or5b107, Or5b114, Or5b116b, Or5b123b, Or5b12b, Or5b17, Or5b24, Or5b95l1, Or5b96, Or5b99, Or5bb12, Or5be3, Or5bh3,
Or5bs2, Or5c1, Or5d14l1, Or5d18, Or5d35, Or5d37, Or5d41, Or5d45, Or5g24, Or5g25, Or5g27, Or5g27b, Or5g28, Or5g29, Or5g9, Or5h17c, Or5h27, Or5h27b, Or5i1, Or5j1, Or5k15, Or5k16, Or5k8, Or5l13, Or5l14b,
Or5m10, Or5m10b, Or5m11, Or5m3, Or5m8, Or5m9, Or5p1, Or5p4, Or5p5, Or5p52, Or5p53, Or5p58, Or5p59, Or5p5b, Or5p6, Or5p60c, Or5p60d, Or5p66, Or5p66b, Or5p68, Or5p69, Or5p69b, Or5p6b, Or5p72, Or5p76b,
Or5p78, Or5p78c, Or5p79, Or5p80, Or5p81, Or5t16, Or5t18, Or5t7, Or5t9, Or5t9b, Or5v1b, Or5w1, Or5w11, Or5w12, Or5w13, Or5w13b, Or5w14, Or5w15, Or5w16, Or5w17, Or5w19, Or5w20, Or5w22, Or5w8, Or6aa1b,
Or6ae1, Or6al1, Or6al2, Or6all1, Or6b3, Or6b6, Or6c1, Or6c2, Or6c201, Or6c202, Or6c202e, Or6c207, Or6c208b, Or6c212, Or6c213c, Or6c213f, Or6c214, Or6c214b, Or6c216, Or6c2b, Or6c33, Or6c33b, Or6c35, Or6c35d, Or6c35f,
Or6c38, Or6c3b, Or6c3d, Or6c63, Or6c68, Or6c69b, Or6c69e, Or6c6f, Or6c6h, Or6c6i, Or6c70, Or6c74, Or6c75, Or6c76b, Or6c8, Or6c88, Or6d14, Or6d15b, Or6f1, Or6f2, Or6n1, Or6p1, Or6y1, Or7a37, Or7a38,
Or7a38b, Or7a38c, Or7a38d, Or7a38e, Or7a41, Or7a44, Or7c19, Or7d10, Or7d11c, Or7d12, Or7e169c, Or7e171, Or7e171b, Or7e171d, Or7e173, Or7e173b, Or7e173d, Or7e176, Or7e176b, Or7e177, Or7e178, Or7g12, Or7g16, Or7g17, Or7g18,
Or7g21, Or7g22, Or7g23, Or7g23b, Or7g23c, Or7g23e, Or7g24, Or7g25c, Or7g26, Or7g26b, Or7g29, Or7g31, Or7g32, Or7g33, Or7g33c, Or7g34, Or7g34b, Or7g41, Or7g89, Or7h7, Or7h7b, Or8a1, Or8a1b, Or8b101, Or8b101d,
Or8b12c, Or8b1b, Or8b3, Or8b35, Or8b37, Or8b39, Or8b3c, Or8b42, Or8b43, Or8b47, Or8b51, Or8b51b, Or8b52, Or8b53, Or8b54b, Or8b54c, Or8b56, Or8b56g, Or8b57, Or8b9, Or8c10, Or8c10b, Or8c11, Or8c15b, Or8c16,
Or8c17, Or8c18, Or8c19, Or8d4, Or8d6, Or8g17d, Or8g18c, Or8g2, Or8g20e, Or8g21, Or8g23, Or8g24, Or8g28, Or8g34, Or8g34b, Or8g36b, Or8g36c, Or8g37, Or8g37b, Or8g4, Or8g50, Or8g50b, Or8g51, Or8g52b, Or8h10b,
Or8h10c, Or8h7b, Or8i2, Or8j3, Or8j3b, Or8k1, Or8k16, Or8k16b, Or8k20, Or8k22, Or8k24, Or8k25, Or8k27, Or8k30b, Or8k32, Or8k33, Or8k39, Or8k40, Or8s10, Or8s16, Or8s2, Or8s8, Or8u10, Or8u3, Or8u8,
Or8u9, Or8w1, Or8w1b, Or9e1, Or9e1b, Or9g10, Or9g19, Or9g4, Or9i13, Or9i14, Or9i1b, Or9i2, Or9k2, Or9m1b, Or9m1l1, Or9q1, Or9q2, Or9r3, Or9r3b, Or9r3c, Or9s14, Or9s14b, Otop2, P2ry10b, P2ry13,
P2ry14, P2ry2, P2ry4, P2ry6, Pcdh17, Pcdh20, Pcdh8, Pcdh9, Pcdhb1, Pcdhb12, Pcdhb15, Pcdhb17, Pcdhb2, Pcdhb22, Pcdhb4, Pcdhb9, Pgr15l, Pilrb1l1, Pilrb2l5, Pilrb2l7, Plcd1, Plcd4, Plppr4, Plxna3, Plxna4,
Prex1, Prlhr, Prokr1, Ptgdr2, Ptger1, Pth2r, Qrfpr, Qrfprl, Rab3a, Rab3b, Rab3c, Rab3d, Rab5c, Rab8b, Ralgps1, Rasgrf2, Rhod, Rhof, Rnd3, Ros1, Rras, Rxfp1, S1pr4, S1pr5, Samt1,
Samt3, Samt4, Sema4g, Sema6c, Sema6d, Sema7a, Siglec15, Slc16a13, Slc16a14, Slc16a5, Slc16a8, Slc22a13l1, Slc22a19, Slc22a20, Slc22a23, Slc22a25, Slc22a28, Slc22a30, Slc22a8, Slc27a5, Slc27a6, Slc39a5, Slc4a9, Slc5a4b, Slc6a15,
Slc7a12l1, Slc7a13, Slc7a3l1, Sstr4, Stxbp5, Syk, Syt8, Taar4, Tas1r1, Tas1r2, Tcirg1, Tlr10, Tmc2, Tmc3, Tmc4, Tmc5, Tmc6, Tmc7, Tmprss11d, Tmprss11f, Tmprss2, Tmprss9, Trip10, Trpc7, Tspan10,
Tyro3, Unc13a, Unc13b, Vmn2r116l-ps13, Vom1r1, Vom1r10, Vom1r100, Vom1r101, Vom1r102, Vom1r103, Vom1r106, Vom1r107, Vom1r108, Vom1r11, Vom1r112, Vom1r113, Vom1r114, Vom1r15, Vom1r17, Vom1r2-ps1, Vom1r21, Vom1r22, Vom1r29, Vom1r31, Vom1r37,
Vom1r38, Vom1r47, Vom1r55, Vom1r57, Vom1r58, Vom1r6, Vom1r60, Vom1r61, Vom1r62, Vom1r66, Vom1r7, Vom1r71, Vom1r72, Vom1r73, Vom1r74, Vom1r75, Vom1r76, Vom1r84, Vom1r87, Vom1r88, Vom1r89, Vom1r90, Vom1r92, Vom1r93, Vom1r94,
Vom1r95, Vom1r96, Vom1r97, Vom1r98, Vom2r10, Vom2r11, Vom2r13, Vom2r16, Vom2r19l1, Vom2r27, Vom2r28, Vom2r29, Vom2r32, Vom2r36, Vom2r37, Vom2r38, Vom2r40, Vom2r43, Vom2r45, Vom2r46, Vom2r47, Vom2r48, Vom2r52, Vom2r53, Vom2r54,
Vom2r57, Vom2r60, Vom2r66, Vom2r67, Vom2r68, Vom2r69, Vom2r71, Vom2r76, Vom2r77, Vom2r78, Vom2r79, Vom2r80, Vom2r9

Genes annotated directly: is active in, IBA | located in, ISO (120):
Emp1, Arvcf, Ifitm1, C4bpa, Slc41a1, Arc, Ush1c, Styk1, Klrb1f, Homer3, Eepd1, Klrb1a, Lpar6, Lamp3, Egf, Acvr1, Slc30a2, Cdc42ep1, Mymx, Aldh3b3l-ps1, Ccny, C1qtnf5, Cd46, Snx18, Myadm,
Bcr, Kcnj10, Scarb2, Ms4a2, Selplg, Syt13, Slc26a7, Cabp1, Lair1, Arhgap17, Anxa3, Aldh3b2l1, Siglecg, Arhgap15, Hmox2, Pvrig, Sh3d19, Pten, Itpr2, Slc7a4, Homer1, Abcc4, Utrn, Grb2, Steap3,
Entpd1, Prss42, Cmtm6, Lpar4, Susd2, Cntnap4, Adam7, Coro1b, Dynap, Vav3, Epb41l1, Dll3, Vasn, Rgs3, Syt11, Syt2, Lilrb4, Kcnh8, Sh2b2, Cd2ap, Kcnn1, Slc5a3, Tgfbr3l, Vamp7, Anxa4,
Cdc42ep2, Slc15a1, Afdn, Vldlr, Epcam, Plp2, Stx2, Ggt7, Nos1, Slc41a3, Cfap95, Paqr8, Scart1, Plscr3, Tcaf2, Kcnj16, Grb14, Flot2, Mpzl2, Tarm1, Atp6v0a1, Rtbdn, Ca12, Shc1, Slc11a1,
Inpp5j, Abr, Slc5a7, Slc5a1, Dtnbp1, Chic2, Bin2, Slc30a4, Sorbs2, Tiam1, Cdc50a, Pkp2, Ms4a4a, Itpr3, Ptprcap, Aldh3b2-ps1, Klrb1b, Skap2, Dgka, Tcaf1

Genes annotated directly: located in, IEA (1031):
AABR07017768.6, AABR07017770.2, AABR07034648.1, AABR07035218.1, AABR07037995.1, AABR07048992.1, Abca4, Abca8a, Abca9, Abhd2, Abhd6, Ackr4, Adam11, Adam23, Adgre4, Adgre5, Ajuba, Apc2, Apcdd1l, Arap3, Arhgap10, Arhgap25, Arhgef28, Arhgef9, Art2b,
Art3, Atp13a5, B430306N03Rikl, Bcan, Btc, C1h11orf24, Cabp7, Cacng4, Cacng7, Cadm4, Camkv, Cap1, Cap2, Capns1, Caprin2, Catsper2, Ccr10, Ccr1l1, Ccr9, Cd177l2, Cd200, Cd300c, Cd300cl1, Cd300e, Cd300lb,
Cd36l2, Cd52, Cd99l2, Cd99l4, Cdh10, Cdh12, Cdh18, Cdh19, Cdh20, Cdh22, Cdh24, Cdh7, Cdh8, Cdh9, Cdhr17, Cdhr4, Cdon, Cfc1, Chl1, Chp1l1, Chrdl1, Cldn23, Cldn34b3, Cldnd1, Clec2d2,
Clec2d2l1, Clec2d2l2, Clec2d2l3, Clec2dl1, Clec2e, Clec2g, Clec2gl1, Clec2h, Clec4a, Clec4a2, Clic6, Clmp, Clns1a, Cntfr, Cntn3, Col23a1, Colq, Cox7a1, Crk, Csf3r, Cxcr1, Cxcr5, Cxcr6, Cystm1, Dchs1,
Disp2, Dlg5, Dlgap2, Dlgap3, Dppa1, Dst, Dtna, Efna3, Elapor2, Enpp4, ENSRNOG00000062693, ENSRNOG00000063204, ENSRNOG00000063695, ENSRNOG00000063931, ENSRNOG00000063938, ENSRNOG00000064061, ENSRNOG00000064148, ENSRNOG00000065085, ENSRNOG00000065160, ENSRNOG00000065367, ENSRNOG00000065406, ENSRNOG00000066720, ENSRNOG00000066949, ENSRNOG00000067574, ENSRNOG00000067679,
ENSRNOG00000067766, ENSRNOG00000068014, ENSRNOG00000068381, ENSRNOG00000068499, ENSRNOG00000068667, ENSRNOG00000069013, ENSRNOG00000069606, ENSRNOG00000070051, ENSRNOG00000070192, ENSRNOG00000070986, Epb42, Etv5, Ewsr1, Faim2, Farp1, Fcgr2al1, Fcrl1, Fcrl2, Fez1, Flt3lg, Frem2, Frrs1l, Fxyd1, Fxyd3, Fxyd4,
Gdf5, Gja10, Gja4, Gja6, Gjb3, Gjb5, Gjb6, Gjc3, Gjd2, Gjd3, Glycam1, Gna12, Gna13, Gng10, Gng11, Gng12, Gng13, Gng14, Gng2, Gng3, Gng4, Gng5, Gng7, Gng8, Gngt2,
Gpam, Gpc2, Gpc4, Gpc5, Gpc6, Gpr107, Gpr132, Gpr139, Gpr142, Gpr21, Gpr26, Gpr45, Gpr63, Gpsm2, Gsdmdl1, H60al, Haus8l2, Havcr1l1, Havcr1l2, Heg1, Hmgb1l2, Hyal5, Hycc2, Ifrd1, Ift122,
Igdcc4, Igkv6d-21, Igkvl15, Igsf11, Igsf9, Il12rb2, Il31ra, Ipcef1, Iqgap2, Irs4, Islr2, Itga8, Itgb5, Itgb7, Itm2a, Itprip, Kcnq4, Kcnv2, Kiaa1755, Klb, Klra1, Klra17, Klra2, Klra22, Klra4,
Klra5, Klrc3, Klrg1, Lgals5, Lgr6, Lifr, Lims1, Lims2, LOC100910497, LOC108348301, LOC120093107, LOC120093164, LOC120093759, LOC120093836, LOC120094289, LOC120094365, LOC120094366, LOC120095328, LOC120095904, LOC120097698, LOC120098769, LOC120098956, LOC120101681, LOC120102380, LOC124459649,
LOC134478844, LOC134478863, LOC134480646, LOC134481169, LOC134481322, LOC134481888, LOC134482878, LOC134483981, LOC134484036, LOC134484821, LOC134484837, LOC134484849, LOC134484882, LOC134484885, LOC134484903, LOC134484904, LOC134485624, LOC134485876, LOC134486299, LOC290071, LOC690045, Lpar2, Lpar5, Lrig3, Lrrc38,
Lrrc55, Lrrk1, Lrrtm2, Lrtm2, Ly49i2, Ly49i3, Ly49i4, Ly49i5, Ly49i7, Ly49s3, Ly49s4, Ly49s5, Ly49s7, Ly49s8, Ly49si1, Ly49si1l1, Ly49si2, Ly49si3, Ly49si3l1, Ly6c, Ly6cl1, Ly6d, Ly6g6d, Ly6g6f, Lypd1,
Lypd10, Lypd10l1, Lypd2, Lypd4, Lypd6b, Lzts1, Madcam1, Maged1, Magi3, Megf11, Mfap3, Mfrp, Mlnr, Mmp15, Mmp17, Mtus1, Muc13, Muc4, Mylip, Naalad2, Naaladl2, Nat3, Nceh1, Ncr2l1, Necap1,
Necap2, Nkain3, Nkain4, Nme7, Notch4, Nrg2, Nrg3, Nrg4, Nsmf, Ntn4, Olfr164, Olr1057, Olr1090, Olr1093, Olr1096, Olr1143, Olr1214, Olr1400, Olr1428, Olr1433, Olr1451, Olr1454, Olr1481, Olr1505, Olr1537,
Olr1563, Olr1564, Olr1585, Olr1610, Olr1675, Olr1720, Olr193, Olr220, Olr387, Olr5, Olr520, Olr655, Olr716, Olr765, Olr906, Olr951, Olr990, Omg, Or10a3c, Or10aa1, Or10aa3, Or10ab5, Or10ag52, Or10ag52b, Or10ag54b,
Or10ak14, Or10al27, Or10al4b, Or10al4c, Or10al5b, Or10al6, Or10al7, Or10d1, Or10d5, Or10g1, Or10h1, Or10h1d, Or10j2, Or10j27, Or10j3, Or10j3b, Or10j7, Or10k2, Or10n7, Or10q1, Or10v9b, Or10w1, Or10x1, Or10x1b, Or10z1,
Or11a4, Or11g2, Or11g24, Or11g26, Or11g26b, Or11g27, Or11h23b, Or11h4, Or11h4c, Or11h4d, Or11h6, Or11l3, Or12d13, Or12d17, Or12d2, Or12d2b, Or12d2c, Or12e7, Or12j2, Or12j2b, Or12j3, Or12j4, Or12j5, Or12k5, Or12k7,
Or13a1, Or13a18c, Or13a19, Or13a19b, Or13a19c, Or13a23, Or13a25, Or13a26b, Or13a26c, Or13a27, Or13a27b, Or13a27c, Or13a27e, Or13c3, Or13c3c, Or13c3e, Or13c3f, Or13c7, Or13c7c, Or13c7d, Or13c7e, Or13c9, Or13d1, Or13e8, Or13f5l1,
Or13g1, Or13m2, Or13p4, Or14a258, Or14c40, Or14j1, Or14j3, Or14j5, Or14j5b, Or14j5c, Or1ad8, Or1af1, Or1b1, Or1e1, Or1e1c, Or1e21, Or1e21b, Or1e22, Or1e23, Or1e28, Or1e32, Or1e33, Or1f19, Or1f20, Or1f20b,
Or1f20d, Or1f21, Or1f21b, Or1f29, Or1f30, Or1f33, Or1i2, Or1j13, Or1j15, Or1j15b, Or1j16, Or1j16b, Or1j19, Or1j21, Or1j22, Or1j4, Or1j8b, Or1l4b, Or1m1, Or1n1, Or1n1b, Or1o2c, Or1p1, Or1p1e, Or1r1,
Or2a51, Or2a52, Or2ab1, Or2ad1, Or2ag1, Or2ag13, Or2ag16, Or2ag16b, Or2ag17, Or2ag19, Or2ag19b, Or2ak4c, Or2ak4f, Or2ak5f, Or2ak6b, Or2bd2, Or2d2b, Or2d3, Or2d36, Or2f1, Or2g1, Or2i1, Or2l13, Or2l13c, Or2l5,
Or2m12, Or2m13, Or2n1, Or2n1e, Or2n1el1, Or2n1h, Or2n1i, Or2n1k, Or2n1l, Or2n1n, Or2p2, Or2q1, Or2r11, Or2r3, Or2t26, Or2t29, Or2t43, Or2t44, Or2t45b, Or2t47d, Or2t48, Or2t6, Or2v2b, Or2v2c, Or2w1,
Or2w2, Or2y12, Or2y13, Or2y1d, Or2y1e, Or2y1g, Or3a4, Or4a15, Or4a68, Or4a69, Or4a72, Or4a77b, Or4a77e, Or4a78, Or4a81, Or4c1, Or4c10, Or4c102, Or4c105, Or4c105b, Or4c108, Or4c108b, Or4c109b, Or4c10b, Or4c11,
Or4c111, Or4c117b, Or4c12, Or4c124, Or4c124b, Or4c127, Or4c15, Or4c29, Or4c31c, Or4c31e, Or4c99, Or4d11, Or4e1, Or4e5, Or4f14d, Or4f14e, Or4f47, Or4f4b, Or4f53, Or4f53b, Or4f57, Or4f61b, Or4f6b, Or4f7, Or4f7c,
Or4g7, Or4k15, Or4k15c, Or4k1l1, Or4k2, Or4k36, Or4k37, Or4k44, Or4k45, Or4k46, Or4k48, Or4k51, Or4k77, Or4n5, Or4p18, Or4p23, Or4p7, Or4x11c, Or4x13, Or51a39, Or51ag1, Or51e1, Or51f1, Or51f1g, Or51f5,
Or51k1, Or52ae10, Or52ae7b, Or52e5b, Or52j3, Or52n2, Or52n2f, Or52p1, Or52x1, Or56a3b, Or56b2, Or56b6, Or5a3, Or5ac19, Or5ac23, Or5ac24, Or5ae2, Or5ak25, Or5an10, Or5an6, Or5ap2b, Or5au1, Or5b102, Or5b105, Or5b106,
Or5b109, Or5b113, Or5b116, Or5b12, Or5b123, Or5b124, Or5b21, Or5b3, Or5b95, Or5d14, Or5d20, Or5d40, Or5d41b, Or5d46, Or5d47, Or5e1, Or5h17, Or5h17b, Or5h18, Or5h24, Or5h24b, Or5h25, Or5h25b, Or5h25d, Or5h26,
Or5h26b, Or5k14, Or5k17, Or5k3, Or5m13, Or5m13b, Or5m5, Or5o1, Or5p50, Or5p56, Or5p60b, Or5p73, Or5p76, Or5t5, Or5t5b, Or5w18, Or5w8b, Or6aa1, Or6b1, Or6b13, Or6b2, Or6b9, Or6c1h, Or6c206, Or6c208,
Or6c211, Or6c215, Or6c219, Or6c3, Or6c66b, Or6c69, Or6c69d, Or6c7, Or6d12, Or6d12b, Or6d12c, Or6d13, Or6d13b, Or6d13c, Or6d15, Or6e1, Or6k2, Or6k4, Or6k6, Or6k8, Or6n2, Or6s1, Or6x1, Or6z1, Or6z3,
Or6z5, Or6z7, Or7a35, Or7a36, Or7a39, Or7c70, Or7d9, Or7e166, Or7e169, Or7e174, Or7g20, Or7g25, Or7g30, Or7g35, Or7h8, Or7r1, Or8b1, Or8b101b, Or8b101c, Or8b12, Or8b12d, Or8b1c, Or8b1d, Or8b4, Or8b43b,
Or8b44, Or8b44b, Or8b45, Or8b46, Or8b46b, Or8b46c, Or8b46d, Or8b49, Or8b50, Or8b53b, Or8b55, Or8b59, Or8b8, Or8c13, Or8c16c, Or8c20, Or8c9, Or8g18e, Or8g20, Or8g20b, Or8g26, Or8g26c, Or8g2c, Or8g30, Or8g35,
Or8g35b, Or8g37c, Or8g52, Or8h10, Or8h11, Or8h6, Or8h7, Or8h9, Or8k23, Or8k3, Or8k31, Or8s5, Or9a2, Or9a4, Or9g20, Or9g3, Or9g4b, Or9i16, Or9s13, Or9s15, Or9s18, Or9s23, Or9s23b, Or9s27, P2ry10,
Pacsin3, Papln, Paqr7, Pard6g, Parvg, Pcdh1, Pcdh10, Pcdh11x, Pcdh18, Pcdh19, Pcdhb10, Pcdhb3, Pcdhb8, Pcdhga1, Pcdhga10, Pcdhga11, Pcdhga12, Pcdhga2, Pcdhga3, Pcdhga5, Pcdhga7, Pcdhga8, Pcdhga9, Pcdhgb7, Pcdhgb8,
Pcdhgc3, Pcdhgc5, Pde6a, Phka1, Phka2, Phkb, Pilra, Pilral1, Pilrb-ps6, Pilrb1l2, Pilrb1l3, Pilrb1l4, Pilrb2, Pilrb2l1, Pilrb2l2, Pilrb2l3, Pilrb2l4, Pitpnm1, Pitpnm2, Plaat3, Plcd3, Podxl2, Ppp1r16a, Prkd2, Prss32,
Ptn, Ptp4a2, Ptp4a2l1, Ptp4a3, Ptpn3, Ptprg, Ptpru, Pttg1ip, Rab11fip2, Rab15, Rab19, Rab28, Rab29, Rab39a, Rab40c, Rab9b, Racgap1, Rad51d, Raet1d, Raet1l, Raet1ll1, Ralbp1l1, Ralbp1l3, Ralgps2, Rasa2,
Rasa4, Rasd1, Rasl10a, Reln, Rem1, Rer1, Rftn2, Rgma, Rhoal1, Rimbp2, Rims2, Ripk1, Robo2, Robo3, Ror2, Rps3l1, Rxfp3, S100a8, Sdk1, Sdk2, Sez6, Sez6l2, Sgk1, Slc16a4, Slc17a1,
Slc17a2, Slc17a4, Slc17a7, Slc22a21, Slc23a4, Slc61a1, Slc6a17, Slc9b1, Slco1a1, Slco1a6, Slco1a8, Slco2a1, Slco4c1, Slco6b1, Slco6c1, Slco6d1, Ssna1, Synb, Syne2, Syngap1, Tapbpl, Tax1bp3, Tcam1, Tecta, Tectb,
Tgfa, Tgm4, Tln2, Tmc8, Tmem102, Tmem182, Tmem59, Tmprss4, Tnfrsf18, Tnfsf11, Tnfsf12, Tnfsf18, Tp53i13, Traf4, Trav2, Trav21-dv12, Trem3, Treml2, Treml4, Ttc7a, Ubl3, Vangl1, Vnn1, Vom1r104, Vom1r110,
Vom1r13, Vom1r16, Vom1r20, Vom1r23, Vom1r27, Vom1r30, Vom1r32, Vom1r34, Vom1r34l1, Vom1r35, Vom1r36, Vom1r39, Vom1r4, Vom1r40, Vom1r41, Vom1r43, Vom1r44, Vom1r45, Vom1r49, Vom1r50, Vom1r67, Vom1r68, Vom1r69, Vom1r70, Vom1r77,
Vom1r78, Vom1r79, Vom1r8, Vom1r81, Vom1r82, Vom1r85, Vom1r9, Vom1r99, Vom2r1, Vom2r12, Vom2r15, Vom2r17, Vom2r18, Vom2r19, Vom2r2, Vom2r23, Vom2r24, Vom2r25, Vom2r26, Vom2r3, Vom2r30, Vom2r31, Vom2r33, Vom2r34, Vom2r35,
Vom2r4, Vom2r42, Vom2r44, Vom2r49, Vom2r5, Vom2r50, Vom2r51, Vom2r55, Vom2r56, Vom2r58, Vom2r59, Vom2r6, Vom2r61, Vom2r62, Vom2r63, Vom2r64, Vom2r65, Vom2r7, Vom2r70, Vom2r72, Vom2r73, Vom2r75, Vom2r7l1, Vom2r8, Vstm4,
Wdr19, Xcr1, Xkrx, Xpnpep2, Yipf3, Zmynd19

Genes annotated directly: located in, IEA; ISO (599):
Aamp Abca1 Abca12 Abca3 Abca6 Abca7 Abca8 Abcb5 Abcg1 Abra Adam12 Adam22 Adam28 Adam3 Adam8 Adap1 Adcy1 Adgra2 Adgrv1 Ahnak Akap12 Akap19 Akt2 Amn Ank2
Ankib1 Ankrd13b Ankrd27 Ano4 Antxr2 Anxa13 Aplp1 Arhgap22 Arhgap35 Arhgap5 Arhgef15 Arhgef26 Armh1 Arrb2 Arsa Asgr2 Astl Atp11a Atp11c Atp1b1 Atp1b2 Atp23 Atp5po Atp6v1d Atp6v1g1
Atp8a1 Atp8a2 Axl Basp1 Best1 Blnk Bmpr1b Boc C11h3orf52 C2cd2l C2cd5 C8a Cachd1 Cadm2 Camk1g Card11 Carmil1 Carmil2 Caskin2 Casp8 Catsper1 Cavin2 Ccdc124 Ccdc25 Ccdc93
Ccr1 Ccr4 Ccr5 Ccr6 Ccr7 Ccr8 Ccrl2 Cd109 Cd177 Cd200r1 Cd22 Cd24 Cd247 Cd274 Cd300c2 Cd40 Cd55 Cd68 Cd72 Cd84 Cdh11 Cdh13 Cdh15 Cdh17 Cdh26
Cdh3 Cdh4 Cdh5 Cdh6 Cdk14 Cdk5r2 Celsr1 Celsr2 Cemip2 Cfap410 Cflar Cgas Chmp1a Chmp3 Chmp5 Chmp6 Chmp7 Ckap4 Cldn2 Cldn20 Cldn8 Cldn9 Clec12b Clec2d Clec4a3
Clec4b2 Clec4g Clec5a Clic3 Clip3 Cnnm1 Cntn6 Col17a1 Col6a2 Cplx3 Cpm Cripto Cryab Csf1 Csmd3 Csnk1d Ctla4 Ctnna1 Ctnna2 Ctsg Cul1 Cxcr2 Cxcr3 Dab2 Dcst1
Dct Ddn Dgkd Dgkq Dhh Dmd Dmpk Dmtn Dnajb4 Dnajc1 Dner Dok2 Dok3 Dsc1 Dsc2 Dsc3 Dsg1 Dsg2 Dsg3 Duoxa1 Duoxa2 Dvl2 Dysf Eda Eda2r
Efr3a Enah Eng Eno2 Enox1 Enox2 Entpd3 Entrep1 Ephb3 Epm2a Eprs1 Erbin Esr1 Esyt2 Esyt3 Evc Evc2 Exoc1 F11r Fadd Fap Fasn Fbxl2 Fcar Fcer1g
Fcgr1a Fcgr2b Fcnb Fcrl6 Fer1l5 Fer1l6 Fermt2 Fgd1 Fgd5 Fgf10 Flna Flrt1 Fmn2 Fmnl1 Fpr3 Fras1 Frs2 Fxyd6 Fzd10 Gas1 Gfral Gh1 Gja5 Gjb1 Gjc1
Gjc2 Gjd4 Gje1 Glo1 Gngt1 Gopc Got2 Gpc1 Gpi Gpr156 Gpr20 Gprc5a Gprc5b Gpsm1 Gramd1c Gramd2a Grb7 Gsdma Gtse1 Gypc Hax1 Hepacam Hhip Hs3st3b1 Hsp90b1
Hspd1 Hvcn1 Hycc1 Igflr1 Igsf7 Igsf7l1 Igsf8 Igsf9b Ihh Il13 Il17rb Il21r Il23r Il3ra Insc Itga2 Itga3 Itga4 Itga6 Itgb1bp1 Itgb4 Itgb8 Jam2 Jaml Kansl2
Kcne5 Kcng4 Kcnmb3 Kcnq5 Kcnv1 Kiaa0319l Kit Klk7 Klrc2 Klrk1 Krt5 Ksr2 Lancl2 Lcp1 Ldlrad3 Lepr Lgsn Lingo1 Lipi Lman2 Lnx2 Lpp Lpxn Lrba Lrch4
Lrp5 Lrrc26 Lrrc32 Lrrc52 Lta Ltap1 Ly6e Ly6g6e Magee1 Map1b Map2k1 Map3k7 Mapk8ip1 Marveld2 Mblac2 Mcf2l Mcoln2 Mdga2 Melk Mgrn1 Mgst2 Mien1 Miga2 Misp Mlkl
Mmgt1 Mmp2 Mosmo Mospd2 Msln Mtmr1 Mtnr1a Mtss2 Mylk Mymk Myo10 Myof Nbea Ncam2 Ndrg1 Neu1 Neu4 Nherf4 Nhsl3 Niban2 Nipa2 Nisch Nkain1 Nkain2 Nkd2
Nkg7 Nktr Nlrp10 Nmt1 Nmt2 Noxa1 Noxo1 Npy2r Nrg1 Ntng1 Ntng2 Numa1 Obsl1 Opalin Or10j5 Or10p1 Or4e2 Osbpl3 Osbpl6 Osbpl7 Paip1 Pak4 Pard3 Pard6a Pard6b
Parvb Pcdh15 Pcdh7 Pcdha1 Pcdha10 Pcdha11 Pcdha12 Pcdha13 Pcdha2 Pcdha3 Pcdha5 Pcdha6 Pcdha7 Pcdha8 Pcdha9 Pcdhac1 Pcdhac2 Pcsk9 Pdcd10 Pde9a Perp Pgap6 Phldb2 Pigu Pik3ap1
Pik3r5 Pim1 Pkd1l3 Pkd2l1 Pkdrej Pkhd1 Pkp4 Pla2g3 Plaa Plch2 Plekha1 Plekhh2 Plekhm3 Plekhn1 Plgrkt Plppr5 Plxdc1 Pnkd Pole Ppfibp1 Ppp1r16b Ppp2r5a Prima1 Prkar2a Prkar2b
Prkch Prkcq Prkd3 Prom1 Prrg4 Prss27 Psca Psd4 Psen2 Pskh1 Psmc5 Pstpip1 Ptpn13 Ptpn4 Ptpra Ptpre Ptprh Ptprj Ptprm Ptpro Rapgef6 Rara Rc3h1 Rcc2 Rell1
Relt Rftn1 Rgs13 Rhbdf2 Rhoc Rhoj Rhpn2 Rig1 Ror1 Rp2 Rpe65 Rrp12 Rs1 Rusc2 Rxfp2 Ryk S100a6 Scrib Sema6a Sgcb Sgcd Sgcg Sgcz Sh3bgrl Sh3tc2
Sla2 Slc17a3 Slc17a5 Slc2a12 Slc30a10 Slc39a12 Slc41a2 Slc43a1 Slc44a5 Slc46a2 Slc50a1 Slc51b Slc5a12 Slc7a12 Slc8b1 Slc9a7 Slc9b2 Slco1a4 Slco5a1 Slitrk2 Smad3 Smpd1 Smpdl3b Smurf2 Snca
Snf8 Sntb2 Sntg2 Snx11 Snx32 Snx5 Snx9 Socs7 Sorcs2 Sorcs3 Spaca4 Spam1 Spg11 Spint2 Spire1 Spire2 Spred1 Spred3 Sprn Ssh1 Sspn Stab1 Stab2 Stap2 Stbd1
Stk32a Stra6l Strn3 Stx19 Sulf2 Svil Swap70 Sympk Syvn1 Tbc1d10a Tbc1d10b Tbc1d30 Tec Tenm4 Tert Tfr2 Ticam2 Tie1 Timd2 Tjp2 Tjp3 Tlcd3a Tln1 Tlr7 Tm2d3
Tm4sf20 Tmem117 Tmem126a Tmem151a Tmem47 Tmem8b Tmigd1 Tmprss11c Tnf Tnfrsf11a Tnfrsf13b Tnfrsf14 Tnfsf10 Tnfsf13b Tnfsf14 Trabd2b Traf3ip3 Trat1 Trem1 Treml1 Trpc5 Trpc6 Trpm3 Tspan13 Tspan15
Tspan4 Tspan9 Tspo2 Ttc7b Tulp1 Tulp3 Txk Ube2c Usp8 Vps28 Vps37b Vsig1 Vxn Wwp1 Xkr9 Xpc Xpr1 Xrn1 Ywhah Zan Zdhhc20 Zdhhc22 Zfp655 Zfp804a

Genes annotated directly: is active in, ISO (21):
Lgals1 Pgr Bmp2 Pdk1 Spaca6 Tuba1a Gcg Ptpn6 Il20ra Mrgprx2 Clu Osmr Umod Fgl1 Cd83 Afap1 Smad7 Sdc1 Itgad Cacna1e Septin7

Genes annotated directly: is active in, IBA | located in, ISS; IEA; ISO (305):
Frmd8, Fcho2, Csk, Calhm5, Iyd, Panx2, Acvrl1, Lsr, Dpep1, Arrdc3, Otop1, Xkr4, Slc22a12, Alox15, Fzd4, Kcnn4, Cftr, Atp6v1b2, Slc38a6, Slc35g2, Micall2, Tspan5, Hcrtr1, Rala, Ffar3,
Gucy2c, Cnga1, Abcc8, Tmprss7, Npsr1, Ifitm3, Ankh, Ehd1, Cldn5, Vapa, Slc4a1, Atp8b1, Lgr5, Acsl4, Mertk, Ano7, Slc14a1, Uts2r, Slc7a10, Klrd1, Bdkrb2, Kitlg, Hsp90ab1, Pip4p1, Slc28a3,
Cldn15, Vcl, Hsp90aa1, Sucnr1, Arl4a, Tmem63c, Oprl1, Bace2, Stra6, Vdac1, Tnfrsf21, Ackr5, Atp7a, Spred2, Nrp1, Hcrtr2, Rab35, Aoc1, Mmp24, Parm1, Chrna1, Ggt1, Gpr37, Gpr135, Gabra2,
Chrna5, Kcnk12, Pip4k2a, Cd151, Efna1, Abcg8, Kcnh3, Slc16a12, Opn1mw, Kcnk9, Olr59, Rhoa, Pik3c2a, Cldn18, Cltrn, Atp2c2, Rab5a, Pip5k1b, Cadm1, Mas1, Cd44, Rab13, Sdcbp2, Gap43, Gpr183,
Cnga3, Lima1, Tm7sf3, Abcg4, Chrna4, Il1rapl1, Flot1, Ednrb, Adra1b, Pi4k2b, Slc5a4, Pllp, Syt6, Hpn, Adgre1, Mark3, Itm2c, Plpp3, Hrh4, Nalcn, Lpar1, Gpr37l1, Plp1, Grik4, Slc9a6

Identifier: GO:0005886
Synonyms: cell membrane; cellular membrane; cytoplasmic membrane; plasmalemma
Parent terms: is a membrane; part of cell periphery
Child terms with annotated genes: cornified envelope (53); immunological synapse (52); phagocytic cup (31); external side of plasma membrane (425); cytoplasmic side of plasma membrane (178); lateral plasma membrane (88); extrinsic component of plasma membrane (122); leading edge membrane (197); cell trailing edge membrane (2); growth cone membrane (9); sarcolemma (187); cell body membrane (40); tetraspanin-enriched microdomain (10); sperm plasma membrane (19); plasma membrane region (1543); plasma membrane protein complex (615); apical plasma membrane urothelial plaque (4)
